Organism: Homo sapiens
Source: KEA3, The Kinase Library library
Content: substrates predicted from peptide-array kinase motifs

Predicted substrates (796):
PRKD1, HIVEP1, EPC1, NR4A3, LARP1, ADCY5, BABAM1, CCNT1, RPP30, BRD1, DDA1, OSBPL11, TRIM17, EI24, PDCD4, LARP1B, HMGXB4, TBC1D4, MLPH, CCNF, PELI1, THSD1, NOP2, TJP2, PLXNB1,
CDK17, EPS8L1, ANKRD33B, ITCH, UBE2O, AKAP9, SCAF1, GPATCH2, KIF14, FLII, GOLGA8M, ME1, AEBP2, BAZ1A, GPR161, CEP170, PAXBP1, PABIR2, CNOT3, SPIRE1, BEGAIN, CFTR, PAK3, PIGB, CDK13,
MYO7B, RABEP1, IRS1, LIN9, RNF157, TPH1, LMF2, LIPE, PAK4, PRM2, SLX9, SART1, NDE1, CHKB, ERMP1, EYA1, EMSY, CRYBG1, INF2, RTKN, RBM34, PRRT3, USP42, FAM53C, FKBP15,
LATS2, RRAD, EOMES, ZFC3H1, ATF1, NELFE, TRRAP, CYBA, DAPK3, SMCHD1, NCBP1, PNN, RASSF4, TULP4, SAMD9, ADCYAP1R1, ZNF507, SPECC1L, TNRC18, PHF14, RETSAT, CCDC86, CHERP, MLXIPL, STRADA,
KRAS, WDR43, ZZZ3, STX5, AUTS2, MTF2, MAP3K3, SASH1, TIAM2, FOXO1, ATXN1, PHKB, AFAP1L1, INAVA, RNF208, MCM3, ATP1A1, RECQL4, CALD1, HSD17B11, KIAA1671, MIER1, ARHGEF6, CDCA7, DRD4,
STK11IP, H2BC3, MEX3C, MAP3K11, LTF, RNF217, ARVCF, POM121C, BRD2, ZNF337, CHRM1, CCDC80, MEF2D, LRRFIP2, WNK4, NFIX, MARK4, EEIG1, EIF4B, SBNO1, TUT7, TOR4A, DUOX1, RNF168, RASGRF2,
FOXO4, DDX10, ATG16L2, GOLGA8J, CHD1, PKP2, ARHGEF11, DTL, SIPA1L2, CIC, PHC3, PPDPF, NUMBL, SKI, NOLC1, WDR26, MYO1E, POU5F1, MATR3, UFL1, CLK1, NSD1, RASGRP2, LYST, ARHGAP11A,
INCENP, NOS3, PYGB, CWC22, ARHGAP9, ABLIM3, LMO7, CD74, MUC16, SNIP1, TSPYL2, RASAL3, TBX21, MICAL3, EML3, CLK2, SASH3, SRRM2, DENND4C, DIDO1, CTDP1, PKD2, IRF2BP1, SETD2, BAHD1,
CTR9, DISP2, MYO9B, SMARCC1, MEX3D, FHOD1, BIVM, KCNMB4, PHF20, ORAI1, GATA2, COMMD3-BMI1, KCNK3, CARMIL1, PABIR1, PITPNM1, JADE3, UBA1, AKAP5, SRSF12, PPFIBP1, MYO5B, GRIP2, MLLT3, TOP2A,
MARK1, KMT2B, ATL2, MIDEAS, MAPKAP1, GTF3C1, ITPKB, MAP3K7, SYTL1, PRRC2A, TRPC6, SRSF3, THRAP3, SUPT6H, EIF2AK3, PRICKLE3, WRNIP1, IL1RAP, CLDN23, CHGA, PROM2, TDRD3, KANK2, MAP2, GOLGA8T,
TACC2, PPIP5K2, CAAP1, LRFN4, ALPK3, GAS7, SALL3, LIMCH1, PARD3, NFATC3, RSRC2, FRS2, PITPNC1, BCLAF3, FHOD3, CTDSPL2, MPHOSPH8, SGPP1, NCOA6, BAG6, BRWD3, KDM3B, ZNF687, PLEC, DEF6,
BMP2K, LYAR, LLGL2, TOPORS, LRCH3, LARP7, BRAF, TGFB1I1, KIF2C, NT5C, RSBN1, CHD6, PREX1, GSK3A, WDR81, IFI16, P2RY2, NES, PROB1, POU2F3, TRPS1, GRN, ZC3H11B, CRY1, ZC3HAV1,
MGA, RASGRF1, DDX3X, BRCA1, NCOR1, PDGFRB, FHIP1B, RCSD1, SPTA1, CHD8, SP100, CLK4, CHD3, CNOT12, RAP1B, PLCB3, KCTD8, SOS1, PLIN5, URI1, CAMSAP2, GYS1, CAMSAP1, PANK2, RIPOR3,
CEP170B, SSTR5, TASOR, IL2RA, PIP5K1C, ANKS1A, SPN, PHLDB2, CHD4, CENPA, ZRANB1, ZC3H11A, LDB1, ARHGEF12, PIANP, PHLDB1, AKAP17A, CGNL1, SRRM1, PPP1R18, CACNA1C, ZFYVE28, TTF1, ING5, NSD2,
GTF2I, NCOR2, OSBPL10, RET, SGO2, GARRE1, KIF2A, TRIM56, PPP1R1C, GOLGA8K, SRSF10, PPP1R1B, ESR2, TAL1, THOC5, CCNYL1, PLEKHG2, MYO1F, DSP, SIPA1L1, NHSL3, PPP1R1A, EXOC3L2, UVRAG, LRRC41,
PML, RNF169, TTN, PBRM1, NELFA, NCF1, MVD, AGAP3, APAF1, P4HA1, BSN, FBXO41, DCAF10, RBM17, HELLS, FBXW11, DKC1, RALA, ZBTB11, EPS8L3, SPATS2, PRRC2C, RAPGEF2, SMARCB1, SLC8B1,
GPATCH8, POLR1F, SLC18B1, KCNJ16, CEP128, RIPOR2, IL1A, PCIF1, DIXDC1, ILDR1, CASP9, CUX1, MSN, PYGO2, DEPDC5, DMXL1, BMAL1, WDR62, KCNH2, MAST1, SACK1G, SRCAP, PRPF19, PPP1R13L, ATF7,
ESR1, UBR5, RBM5, LEMD2, SUPT16H, KIF23, PRKD2, ASH1L, PPP6R3, GRK7, ZFR, GLUL, MAP3K2, USP6NL, MEN1, THEMIS2, ARHGEF17, TAF15, PRPF38B, PDCD11, RREB1, CCPG1, ATR, NFATC4, TWIST1,
PRRC2B, AKAP12, ACAP1, DVL3, LRRFIP1, PTPN12, MICALL1, SOX9, SHE, MN1, TRA2A, EPS8L2, RASD2, LCP2, OSBPL5, PTPRB, EZH2, ATF7IP, MAP1B, ELF3, RASAL2, NEO1, KMT2A, REM2, CBARP,
PLEKHG3, PPHLN1, PRICKLE1, EPS8, MAP6, IRF2BPL, PHF8, TOP2B, RFX5, NUMB, USP34, SPEG, BTK, PDS5A, ARHGAP21, IRAG2, RPS6, NGEF, RPL13, CDC25A, NADK, TATDN2, NUFIP2, HDAC7, ARHGAP23,
RSF1, VANGL1, BOD1L1, PPP1R3E, KRCC1, ZBTB44, SF1, ZNF219, CDKN1A, PHRF1, KLC4, TTC39A, TMEM169, PYGM, DOT1L, PCLO, ADRB1, NKD2, PLPP7, IRS2, PLXDC2, EPRS1, FIP1L1, CLK3, PLCL1,
TMEM237, KANK1, RPL34, GRIN1, DMXL2, MYBBP1A, KSR2, IWS1, RWDD2B, TCF20, EP400, ATOSB, MSANTD4, GPR15, MKI67, CD163L1, KDM3A, CCDC120, POM121, DMAP1, ARHGAP45, AMPH, KIF27, TJP3, SECISBP2L,
PRDM2, NR4A2, EHBP1, POLR3C, PTGFRN, SBSPON, SENP7, LARP4B, MPIG6B, DSN1, SRSF2, KAT6A, VTN, MYO10, HEPH, PALM2AKAP2, TP53RK, EIF4ENIF1, ZMYM4, WNK1, KATNIP, ARHGEF5, KCNK5, TESK2, CEP131,
SH3BGRL2, ZFP91, TTC39B, VPS13C, SUN2, VPS50, TRIM24, RND3, RGS18, DOCK1, RARG, HDGFL2, ANO6, CREBZF, ATF7-NPFF, JADE2, SAP30, SMARCAD1, SLF2, SKA3, PPP1R8, GAS2L1, IRF2BP2, KIF1C, PPP1R12C,
LURAP1, SACK1H, CASKIN2, PHF2, FLNA, DR1, ALKBH5, CDC42BPA, GRWD1, ATRX, AREL1, FRMD4B, LAG3, MYH15, RBM8A, KMT2D, SLC9A1, PCGF2, CTNND1, CP, IER2, ILKAP, ARHGEF18, PFKFB2, REPS1,
ATAD2, GOLGA3, SLC20A1, DGUOK, OBSCN, HIRA, ARHGAP39, RUBCN, DENND4A, GOLGA8H, SKP2, SHROOM3, HEATR3, IBTK, RIPK1, GALNT5, TBC1D30, PHACTR4, RASSF1, SEPTIN1, HIVEP2, SAMSN1, HEXD, AKAP11, PALLD,
EEPD1, NR4A1, ABLIM1, PPP1R12A, ZFP36L1, INTS3, ARHGAP20, MAP3K5, SORBS2, CENPO, GTF2F1, TNNI3, SETD1A, CSF2RB, SH2D3A, DVL2, HLCS, AFDN, ATG4D, RAPGEF6, KCTD15, TPR, CAMK2A, CREB1, TCOF1,
PXN, POU2F1, MAP7D1, PRR36, PIN1, AHNAK, ILF3, PLEKHA6, RNF111, PHF3, MCM9, MORC3, PRKD3, UCKL1, PAPOLG, FILIP1, DAB2IP, CLASP1, NFATC2, BMI1, DENND2C, AQP8, CRACD, HSH2D, SAP30L,
SLC6A15, DOCK7, CDR2L, MCOLN2, BCR, EPB41L4A, PDE3B, MAGEA1, DLC1, PPP1R10, TRAK1, ARID4A, PRPF40A, AQP2, GOLGA5, KCNN2, CLASP2, HUWE1, GPBP1, EDC3, MED14, S1PR1, ZCCHC17, ZC3H13, SETX,
TRIM33, SLBP, CDC25B, RIF1, BUD13, HNRNPL, NOP56, SLA2, ETV6, MEPCE, CDK11B, UTP18, VASP, ZNF212, METAP2, CABLES1, RARA, SIK2, ZNF609, CCDC88A, TP53BP1, DAAM2, CDCA2, MSL2, COIL,
DGKZ, HID1, PDLIM5, POU3F2, XRN2, GPBP1L1, CARD11, PYGL, RPTOR, PLEKHA5, ACIN1, DDRGK1, KCNK9, MEX3B, TSC22D2, USP35, PRKCA, TPH2, CCDC88B, MAP7D3, LYL1, RBM15B, CBX4, TRA2B, PLEKHM3,
RNF19A, MYO5A, MYO3A, EFS, ARHGAP4, HBP1, IRX2, SIN3A, SCARF1, KAT5, HEXIM1, APTX, NCK1, IRAG1, GON4L, CRACR2B, PDE3A, TNS1, PPP2R5D, EHBP1L1, RHBDF2

Kinase: RSK4 (ribosomal protein S6 kinase A6)
